Organism: Homo sapiens
Source: ChEA3 tissue library, heart
Content: genes co-expressed with the factor in samples of this tissue

Co-expressed genes (300):
SEPTIN7P2, TSPAN33, CWF19L1, VMA12, TXNL4B, ZC3H6, WDR24, WHAMMP3, SLC24A3, ACYP2, LAT, TMSB4XP4, STON2, MAX, CTC-281F24.3, CTD-2521M24.4, DNAJB14, AL353662.1, ZNF252P, ZNF789, DAAM2, PPIL6, TREML1, ACTG1P12, RP11-248E9.7,
TPT1P9, GIN1, CCDC87, RHCE, PPHLN1, STK10, RGP1, POLR3G, CFAP69, PARPBP, FAM117B, MPPE1, JSRP1, TMEM209, RNF169, CAMTA2, EYA3, RNF103, MAD2L1, KLF3, SRP19, DNM3, GTF2A2, FARSB, IRGQ,
CERT1, VKORC1L1, BMI1, SLC10A3, ELK1, DDI2, INKA2, PIAS1, SLC35B1, STMP1, RBM10, MALSU1, STIM1, H2AC6, NPC1, EXOC4, SCYL2, VPS26C, FBXO38, TXNDC12, ZNF384, TRIM13, MRPS16, ABL2, TNFAIP2,
ATG2B, H2BC18, NCOR1, EIF4E, TTC7B, OAZ2, NUP133, NUDCD3, GRK6, CHTF8, HADH, TMEM258, EHD4, SLC35E1, HERC2, ANK1, PRKAR2B, RXRA, ARID3B, SP2, LARP4B, G3BP2, CHD9, RIOK3, PAQR5,
TMX3, POLR2J3, FRRS1L, DNM1P51, CCDC180, SUN1, KDM3B, CALML3, PKD2L2, ZNF345, SASH3, SCIMP, RPL23AP32, ADAMTS7P4, LRRC36, LINC01347, PCSK7, PDZK1, RP11-153M7.3, ADAM20, CATSPERB, SLC68A1, UHRF2P1, GOLM1, RP11-43F13.1,
RP11-18B3.2, RP11-308D16.2, RP11-726G1.1, RP11-252A24.2, CSPG4P11, KRT18P31, BX004987.1, ZNF785, DNAL1, AC156455.2, SPECC1L-ADORA2A, UBE2Q2P1, ZPR1P1, TAF1, DUOX1, CCDC200, UBE2L2, CTB-167G5.6, RP11-568K15.1, KCNJ13, ANKRD20A1, ERCC4, CHMP4A, GABARAPL2, SLC24A4,
ANKRD20A3P, RP11-226E21.4, RP11-507M3.1, RSU1P3, RP5-867C24.1, RBBP4P1, RANGAP1, ZNF101P2, ALOX12, RP11-381O7.3, BPIFB1, P2RX7, EPB41L4A, GTF2IP7, KRT18P60, UBE2Q2P2, ZNF536, RP11-466F5.6, RPL18P10, TPRG1, RP11-472I20.6, HNRNPA1P76, FAM178B, HMGN2P35, DISC1,
CR1, HNRNPCP6, HMGN2P46, BP-2189O9.2, SRARP, AAMDC, PGCKA1, CC2D2B, ANKRD20A8P, NYAP2, PARGP1, BMS1P17, HSD17B13, SUGT1, BCLAF3, ADAM20P1, ZNF583, EFCAB3, GUSBP2, INSL6, AC007283.4, HLA-L, TPTE2P2, MBL1P, AC007040.11,
CYP4A11, SMG1P6, SSTR2, UGT2B15, BMS1P2, PA2G4P4, STON1-GTF2A1L, LRRC77P, ZNF839P1, RP11-456J20.1, SEC16B, ABCB1, RP13-33H18.1, RSPH10B, HECW1, POLR1HASP, SLC71A3P, RP11-184J23.2, RPL23AP23, LRRD1, SYNM, SHISAL2A, DNAAF1, IQANK1, AC006116.20,
DNAH3, FAM186A, CD38, RHEX, ZNF727, CHPF2, ZNF442, ADAT1, AC002429.5, AC130709.1, RP11-755J8.1, VDAC1P8, BMS1P7, GPR79P, TAS2R12P, CSPG4P10, TCAM1P, LINC00674, RP11-472I20.5, RPL23AP34, BMS1P4, AC004381.8, LRRC37A7P, TMPRSS11BNL, FAM168B,
SDHAP1, AP000304.12, HNRNPCP7, AKR1C8, RP11-236F9.2, TRAF3IP3, SNX18P3, MKRN3, RP11-177B4.1, HSD3BP5, GUCY2C, ZNF19, CCDC150P1, RRN3P2, ANKRD20A5P, FMNL1, ATP6V0D2, RP1-274L7.4, GBP5, RP11-574E24.3, FAM153B, RP11-1280N14.3, PHB1P12, ITPRID1, RP11-346M5.1,
CCDC197, IDI2, RP11-206L10.8, RP3-391O22.3, RP11-497H16.7, RPSAP36, RPL23AP18, TPTE2P6, SLC44A3-AS1, SIGLEC11, RP11-141C7.2, RSU1P2, RP11-23J9.7, ADAP2, AF011889.5, SCN1A, BP-21264C1.1, CPHL1P, RP11-244K5.6, RP11-613H2.1, CASP8AP2, ZP3RP, OR52H2P, RP11-100G15.12, SPINK7

Transcription factor: ZNF383 (zinc finger protein 383)
